# mitotic cell cycle: arrested

Organism: Saccharomyces cerevisiae S288C
Source: Saccharomyces Genome Database phenotype annotations

A cycle of DNA replication and cell division via mitosis.

Genes whose perturbation gives this phenotype (9):
- CIN1 (Cin1p): null, classical genetics, reduced temperature (11°C), mitotic arrest as mononuclear, large-budded cells with unsegregated chromosomes; DNA positioned away PMID:2403635
- CIN2 (GTPase-activating protein CIN2): null, classical genetics, reduced temperature (11°C), mitotic arrest as mononuclear, large-budded cells with unsegregated chromosomes; DNA positioned away PMID:2403635
- CIN4 (Arf family GTPase CIN4): null, classical genetics, reduced temperature (11°C), mitotic arrest as mononuclear, large-budded cells with unsegregated chromosomes; DNA positioned away PMID:2403635
- CKS1 (cyclin-dependent protein kinase regulatory subunit CKS1): conditional, classical genetics, elevated temperature (37°C), initially cells accumulate at both the G1/S-phase and G2/M-phase transitions at semi-restrictive tem PMID:8491379; conditional, classical genetics, elevated temperature (38.5°C), cells arrest at both the G1/S-phase and G2/M-phase transitions at the restrictive temperature; accum PMID:8491379
- HSF1 (stress-responsive transcription factor HSF1): conditional, classical genetics, elevated temperature (37°C) PMID:9296388
- KAR1 (Kar1p): conditional, classical genetics, elevated temperature (36°C), >90% arrest as large-budded cells, with a single nucleus close to or within the bud neck; 92% of arr PMID:3030557; overexpression, classical genetics, >90% arrest as large-budded cells, with a single nucleus located in or adjacent to the bud neck with PMID:3030557; reduction of function, classical genetics, alpha-factor, mutant cells develop a long extranuclear microtubule bundle, which is associated with the SPB after  PMID:3030557
- MET30 (ubiquitin-binding SDF ubiquitin ligase complex subunit MET30): conditional, classical genetics, elevated temperature (37°C), majority arrest as round unbudded cells with G1 DNA content, but some arrest as budded cells with G2 PMID:9716410
- SEC22 (SNAP receptor SEC22): conditional, classical genetics, elevated temperature (37°C), arrested cells are dumbbell-shaped after the cdc28 execution point PMID:2694679
- TUB2 (beta-tubulin): reduction of function, classical genetics, restrictive temperature (10°C), Accumulation of large-budded cells concomitant with strong impairment of growth at 10 °C suggest mit PMID:21042413
